# SALL2 (spalt like transcription factor 2)

Organism: Homo sapiens
Source: RegNetwork

Targets (3):
ZMIZ2, CEP76, EWSR1
